GO term: regulation of ER to Golgi vesicle-mediated transport
Species: Sus scrofa
Database: Gene Ontology annotations
Description: Any process that modulates the rate, frequency, or extent of ER to Golgi vesicle-mediated transport, the directed movement of substances from the endoplasmic reticulum (ER) to the Golgi, mediated by COP II vesicles. Small COP II coated vesicles form from the ER and then fuse directly with the cis-Golgi. Larger structures are transported along microtubules to the cis-Golgi.
Identifier: GO:0060628
Parent terms: is a regulation of intracellular transport; is a regulation of vesicle-mediated transport
Regulates: regulates endoplasmic reticulum to Golgi vesicle-mediated transport
Child terms with annotated genes: positive regulation of ER to Golgi vesicle-mediated transport (2)
Aspect: biological process
Evidence codes: IBA biological aspect of ancestor; IEA electronic annotation

Genes annotated directly (1):
- GAS1 (growth arrest specific 1): involved in, IBA; IEA

Genes annotated directly: involved in, IEA (4):
RINT1, SHISA5, LRRK2, RNF139

Further genes annotated to more specific terms (2):
- TBC1D20 (TBC1 domain family member 20)
- STX18 (syntaxin 18)
